# cellular response to lipopolysaccharide

Organism: Canis lupus familiaris
Source: Gene Ontology annotations
Aspect: biological process
Evidence codes: IBA biological aspect of ancestor; IEA electronic annotation

Any process that results in a change in state or activity of a cell (in terms of movement, secretion, enzyme production, gene expression, etc.) as a result of a lipopolysaccharide stimulus; lipopolysaccharide is a major component of the cell wall of gram-negative bacteria.

Genes annotated directly (2):
- IL18 (interleukin 18): involved in, IEA; IBA
- IL1A (interleukin 1 alpha): involved in, IEA; IBA

Genes annotated directly: involved in, IEA (56):
ABCA1, ACOD1, AKAP8, ANKRD1, BCL10, CACTIN, CASP7, CCR5, CD14, CD200, CD274, CD80, CD86, CTR9, CTSG, CX3CR1, DAB2IP, GFI1, HAVCR2, HMGB2, IL36G, IRAK2, LBP, MALT1, MIR224,
MIR342, MIR433, MMP8, NFKB1, NFKBIB, NFKBIL1, NFKBIZ, NOD2, NR1D1, NR1H4, NUGGC, PAF1, PDCD1LG2, PDCD4, PLAA, PLSCR3, PLSCR4, PPM1E, PYCARD, RARA, SBNO2, SELENOS, SERPINE1, TLR4, TNFRSF1B,
TNIP1, TNIP3, TRIM41, WNT5A, XBP1, ZFP36

Genes annotated directly: involved in, IBA (5):
- CXCL10 (C-X-C motif chemokine ligand 10)
- LOC106557449 (alveolar macrophage chemotactic factor-like)
- CCL28 (C-C motif chemokine ligand 28)
- CXCL13 (C-X-C motif chemokine ligand 13)
- PPBP (pro-platelet basic protein (chemokine (C-X-C motif) ligand 7))

Genes annotated directly: involved in, IBA; IEA (10):
CD180 CXCL8 IL1B IL36B IL36RN IL38 LY96 RELA SHPK TNIP2

Complexes and other annotated entities (2):
- familiaris (dog) Cfa-Mir-342_pre stem-loop: involved in, IEA
- familiaris (dog) miRNA (ENSCAFG00000022762.2, ENSCAFG00030005983.1, ENSCAFG00040001516.1, ENSCAFG00845004490.1): involved in, IEA

Further genes annotated to more specific terms (12):
- A0A8I3Q0X8
- BPI (bactericidal permeability increasing protein)
- CD6 (CD6 molecule)
- GSK3A (glycogen synthase kinase 3 alpha)
- GSK3B (glycogen synthase kinase 3 beta)
- IRAK1 (interleukin 1 receptor associated kinase 1)
- JAK2 (Janus kinase 2)
- PLCG2 (phospholipase C gamma 2)
- SPI1 (Spi-1 proto-oncogene)
- TLR1 (toll like receptor 1)
- TLR2 (toll like receptor 2)
- TRAF6 (TNF receptor associated factor 6)

Identifier: GO:0071222
Synonyms: cellular response to LPS
Parent terms: is a response to lipopolysaccharide; is a cellular response to molecule of bacterial origin; is a cellular response to lipid; is a cellular response to oxygen-containing compound
Child terms with annotated genes: lipopolysaccharide-mediated signaling pathway (19); tolerance induction to lipopolysaccharide (1)
